keratan sulfate proteoglycan biosynthetic process
Xenopus tropicalis, Gene Ontology annotations

The chemical reactions and pathways resulting in the formation of keratan sulfate proteoglycans, which consist of a core protein linked to a keratan sulfate glycosaminoglycan. The keratan sulfate chain is composed of the repeating disaccharide unit beta-(1,4)-N-acetyl-D-glucosamine-beta-(1,3)-galactose, both of which can be sulfated. Keratan sulfate chains can be covalently linked either to an asparagine residue (N-linked) of the core protein via a high mannose oligasacccharide linker or to serine/threonine residues (O-linked) of the core protein via a core 2 type-linker.

Identifier: GO:0018146
Synonyms: keratan sulfate anabolism; keratan sulfate biosynthesis; keratan sulfate formation; keratan sulfate synthesis; keratan sulphate biosynthesis; keratan sulphate biosynthetic process
Parent terms: is a proteoglycan biosynthetic process; is a keratan sulfate proteoglycan metabolic process
Aspect: biological process
Evidence codes: IBA biological aspect of ancestor; IEA electronic annotation

Genes annotated directly (2):
- b3gnt7 (UDP-GlcNAc:betaGal beta-1,3-N-acetylglucosaminyltransferase 7): acts upstream of or within, IEA | involved in, IBA
- XB5969542 (provisional ortholog of UDP-GlcNAc:betaGal beta-1,3-N-acetylglucosaminyltransferase 7): acts upstream of or within, IEA
